# PMC4726337-srep19705-s3.xls-M IFN-γ LPS Vs M --Unnamed 12 IRF6

Organism: Homo sapiens
Source: Enrichr library Rummagene transcription factors
Set type: gene sets mined from supplementary tables of open-access papers
Resource: https://rummagene.com/

Genes (1004):
AADAC, AADACL2, AADAT, AATF, ABCA13, ABCC4, ABCD3, ABTB2, ACKR5, ACP4, ACSL1, ACSS1, ACTC1, ACTG1, ACTR2, ACY1, ADAM11, ADAM8, ADAMTS15, ADAMTSL5, ADARB1, ADCY6, ADD2, ADHFE1, ADM2,
AFAP1L1, AFMID, AGAP1, AGBL1, AGPAT2, AHCYL2, AHSG, AIF1, AIMP2, AIRE, AJM1, AK2, ALX4, ANKEF1, ANKRD1, ANKRD12, ANKS6, ANO2, ANO5, ANO6, ANP32E, ANTKMT, APCDD1, APOC1, APOC2,
APOC4, APOL1, APOL2, APOL3, APOL4, APOLD1, AQP3, ARB2A, ARHGAP33, ARID5B, ARL4D, ARL5B, ASAP2, ASCC3, ATAD2B, ATG10, ATP6V0B, ATP6V1A, ATP6V1G2, ATXN10, B3GNT4, B4GALNT2, B4GALT2, BANP, BATF3,
BBX, BCL11A, BCL7A, BCO2, BCOR, BEX1, BEX2, BIRC5, BIRC7, BNIP3, BOLA3, BPIFA3, BRCC3, BRD9, BRMS1L, BRWD1, BSDC1, BTBD6, BTN2A1, BTN2A2, BTN2A3P, BZW1, C1QL4, C5AR1, CA2,
CAAP1, CADM2, CALCOCO1, CALD1, CALML4, CAMKK2, CAPN10, CAPN15, CARD9, CASP3, CASP8, CATSPERD, CBS, CCDC146, CCDC169, CCDC42, CCDC57, CCDC80, CCDC9, CCDC93, CCM2, CCNA1, CCNT1, CCZ1, CCZ1B,
CD109, CD1D, CD200, CD207, CD22, CD33, CD34, CD38, CD40, CD44, CD47, CD59, CD7, CD9, CDC42EP2, CDC42SE2, CDCP2, CDK20, CDKAL1, CDKN1B, CDKN2AIP, CDS2, CDYL, CEACAM20, CECR2,
CEP68, CERS6, CES3, CFAP251, CFAP410, CFAP47, CFC1, CFC1B, CFLAR, CGAS, CHCHD10, CHCHD6, CHPF, CHST15, CIAO3, CILK1, CIPC, CIRBP, CLEC11A, CLEC4D, CLEC4E, CLEC6A, CLIC6, CLN6, CMTM3,
CNIH3, CNN2, CNOT4, COG6, COLEC12, COMMD10, COPRS, COPS9, COQ6, COX6B1, COXFA4L2, CP, CPA5, CPSF7, CPT1A, CPT1B, CPXM2, CR1, CR1L, CRB2, CREBRF, CRYGS, CSGALNACT1, CSMD2, CSNK2B,
CSPP1, CSRP2, CTDP1, CTSA, CTSO, CX3CR1, CYP7A1, CYP7B1, D2HGDH, DAAM1, DAGLA, DBI, DCSTAMP, DCT, DCTN1, DCXR, DDAH2, DDC, DDX43, DEGS1, DENND11, DENND1A, DENND5A, DGCR2, DGKG,
DHRS11, DHX34, DHX8, DICER1, DIDO1, DIO1, DIP2C, DLX1, DMKN, DNAAF5, DNAH6, DNAJC5, DNASE2B, DNM1L, DNMT3L, DNTTIP1, DPCD, DPYS, DTNA, DUS1L, DUSP23, DYNC1I1, DYNLT2, DYNLT2B, DYRK3,
E2F4, EEF1A2, EFNB1, EHBP1L1, EIF2A, EIF4G2, ELAPOR1, ELN, ELOA, ELOVL5, EMP1, ENTPD5, ENTR1, EPAS1, EPB42, EPHA6, EPHX1, EPS15L1, EPSTI1, ESPNL, ESS2, ETS1, ETV2, ETV4, EVA1C,
EXT1, F3, F8A1, F8A2, F8A3, FABP1, FADS1, FAM131C, FAM13C, FAM167B, FAM168A, FAM171A2, FAM184A, FAM187B, FAM204A, FAM209A, FAM209B, FAM20C, FAM216B, FAM32A, FAM89B, FARP1, FBLN2, FBP1, FBXO3,
FBXO9, FBXW4, FCGR1A, FCGR1BP, FCHO2, FCHSD2, FCMR, FER, FETUB, FFAR1, FFAR2, FFAR3, FGD4, FGF8, FGFBP1, FKBP1A, FKBP1C, FLNB, FLT4, FNDC5, FOXC1, FOXF2, FOXP1, FOXR1, FPR2,
FPR3, FRG1, FUCA1, FUT8, FXYD3, FXYD5, FYN, FYTTD1, GABBR2, GABRA6, GABRG2, GAL3ST2, GALM, GALNT12, GAMT, GAS6, GBE1, GCLC, GDF10, GDF7, GET1, GFAP, GIMAP4, GIMAP6, GIMAP7,
GIMAP8, GJB2, GJD2, GLRX3, GLRX5, GLYCTK, GMDS, GMNC, GMPR, GNB1L, GNG2, GNGT2, GPANK1, GPR132, GPR139, GPR27, GPR42, GPR62, GPR84, GPRC5D, GPSM1, GPX4, GRB10, GREB1, GRID1,
GRM8, GSG1, GSTO1, GTF3A, GUCA1A, GUCA1ANB-GUCA1A, GUCY1A1, GUCY1B1, H1-5, H2AC18, H2AC19, H2AC20, H2AC4, H2AC8, H2BC13, H2BC18, H2BC5, H3C13, H3C14, H3C15, H3C2, HAGHL, HAND2, HCK, HDDC2,
HEG1, HFE, HMGN1, HNRNPA2B1, HOXC11, HOXC4, HOXD10, HPCA, HPS5, HRAS, HS3ST2, HSH2D, HSPA5, HTR5A, HYCC2, IFITM1, IFITM3, IFITM5, IFNGR1, IFT57, IFT74, IGLL1, IGLL5, IGSF9, IKZF2,
IL10, IL12B, IL15RA, IL17RA, IL18, IL19, IL1R1, IL1R2, IL22RA2, IL25, IL2RA, IL31, IMMP2L, INPP5A, INPP5F, INSIG1, INSIG2, IQCK, IRF4, IRF7, ISG15, ISLR2, ITGB1BP1, ITIH1, ITIH4,
ITPRIP, KCNIP2, KCNJ10, KCNK7, KCTD1, KDELR1, KIAA0930, KIAA1217, KITLG, KLF15, KLHDC7B, KLK1, KLK11, KLK12, KLK15, KLK4, KLK5, KLK7, KLK8, KLK9, KLRB1, KNG1, KPNA6, KY, LAMA4,
LAPTM5, LARGE1, LAS1L, LBR, LBX1, LCK, LCMT2, LCN15, LDB2, LDB3, LDHA, LGALS12, LGALSL, LMO2, LMTK3, LNPK, LRP12, LRP8, LRPAP1, LRRC19, LRRC43, LRRC61, LRRFIP1, LRRK2, LST1,
LTB, LTBP3, LY6G5C, LY6G6C, LY86, LYRM4, MAG, MAMDC4, MAP1A, MAP4K4, MAPK11, MAPK13, MAPKAP1, MARCKSL1, MAST4, MATCAP1, MBIP, MC3R, MCM10, MCRIP1, MCTP2, MECOM, MED30, MEF2A, MEGF10,
METAP1D, METRN, METTL14, METTL26, MFAP3L, MIB1, MICA, MICB, MICOS10, MICOS13, MIPEP, MMP1, MMP11, MMP12, MMP27, MMP3, MMP7, MMP8, MMP9, MMRN1, MOB1A, MORN1, MPHOSPH10, MPIG6B, MPP7,
MRPL12, MRPL21, MRPL22, MRPL43, MRPS17, MSH5, MSN, MSX1, MTHFSD, MTMR11, MTO1, MTUS2, MUC20, MUC4, MX1, MX2, MYADML2, MYBPH, MYBPHL, MYH2, MYH3, MYH6, MYL12A, MYL12B, MYO1G,
MYO3A, MYT1L, N4BP3, NAA16, NANOS3, NAPA, NARF, NCAPH2, NCOA3, NCOR2, NCR3, NDUFA1, NDUFAF2, NDUFS7, NDUFS8, NECTIN1, NECTIN2, NEGR1, NEK2, NEK6, NFE2, NFE2L3, NFIL3, NFYC, NHLRC3,
NHP2, NIBAN1, NIF3L1, NKX2-1, NKX6-2, NLRP3, NOS2, NOVA1, NPAS1, NPM3, NR0B2, NRF1, NRIP3, NSL1, NUDC, OASL, OAZ2, OBSL1, OCM, OCM2, OGA, OGFOD3, OPTN, OR1C1, OR2A14,
OR2B6, OR2J1, OR2J2, OR2J3, OR2V1, OR51D1, OR51G2, OR52K1, OR52K2, OR6F1, OR7C1, OR7C2, OSR2, OTUD1, OTUD3, OVOL1, P2RX2, P2RY2, PACS2, PAM, PAPOLG, PAPPA, PAQR5, PARP3, PAXBP1,
PCBP2, PCBP4, PCCA, PCSK2, PCSK6, PCYT1A, PDE6G, PDE9A, PDGFRB, PDHB, PDHX, PDK4, PDXK, PEG10, PFKFB3, PGA3, PGA4, PGA5, PHB1, PHC2, PHF10, PHLDA1, PHLDA3, PIF1, PIGT,
PIH1D2, PIK3R5, PJA1, PLA2G2C, PLA2G2D, PLA2G5, PLAAT3, PLAGL2, PLCH2, PLEKHN1, PLPP1, PLPP3, PLS3, PLTP, PLXNA2, PMAIP1, PMFBP1, PML, PMPCA, POC1A, PODNL1, POLA2, POU2AF1, POU2F3, PPARGC1B,
PPDPF, PPM1M, PPP1R3G, PPP2R5A, PPP2R5C, PREX1, PRKACB, PRKCE, PRNP, PROM1, PRP4K, PRPF3, PRPH2, PRSS1, PRSS16, PRSS2, PRSS3, PRSS3P2, PSD3, PSMD13, PSMF1, PTDSS2, PTGR3, PTK2, PTPDC1,
PTPN12, PTPN2, PTPN20, PTPN5, PTPRS, PTTG1IP, PUDP, RAB40A, RAB40AL, RAB40B, RAB8A, RABGAP1, RABL6, RAI14, RALB, RAMP3, RANBP2, RAP2B, RASA2, RASL12, RASSF2, RASSF4, RASSF7, RBBP6, RBFA,
RBFOX2, RBP3, RBPMS2, RCHY1, RELA, RELB, RER1, RESF1, RFNG, RGCC, RGL1, RHCG, RHEBL1, RHOB, RHOF, RIMS2, RIMS3, RNF144B, RNF19B, RNF217, RO60, RPA3, RPL14, RPL31, RPL39,
RPS14, RRM2, RTCB, RTEL1, RTKN, RTN3, SACK1E, SAMD11, SAMSN1, SANBR, SBSN, SCAI, SCAMP5, SCGB3A1, SCMH1, SCN1B, SCN3A, SCO1, SCO2, SCP2, SCUBE2, SDC3, SDC4, SEC23B, SEC61B,
SEH1L, SEMA4G, SEMG1, SEMG2, SEPHS1, SEPTIN9, SERPINB1, SERPINB9, SGCE, SGPL1, SH2D4B, SHANK1, SHB, SIGLEC6, SIRT7, SLAMF9, SLBP, SLC16A3, SLC1A4, SLC25A51, SLC25A52, SLC26A8, SLC30A1, SLC30A8, SLC35G3,
SLC35G4, SLC35G5, SLC35G6, SLC41A3, SLC4A7, SLC51A, SLC51B, SLC66A1, SLC6A7, SLCO5A1, SLCO6A1, SLFN12, SLFN12L, SLFN14, SLFN5, SMARCB1, SMC2, SMIM29, SMOC1, SNCAIP, SNTA1, SNX10, SNX2, SNX25, SOCS3,
SOCS5, SOD2, SORCS3, SPART, SPATA45, SPEG, SPG21, SPIRE1, SPPL3, SPTY2D1, SRBD1, SSB, SSBP3, SSX2IP, ST3GAL3, STAC3, STAT6, STIM2, STK39, STMN3, STRA6, STUB1, STX2, SUCLA2, SUCLG2,
SUCNR1, SUSD6, SV2A, SVIL, SYNGR4, SYT1, SYT3, SYT7, SZRD1, TAF5L, TATDN3, TBX3, TCEA2, TCEA3, TCEANC2, TCF24, TCIRG1, TCOF1, TERB1, TERT, TEX35, TGFA, TGFBR1, TIAM2, TICAM2,
TIMP3, TM4SF1, TMC6, TMCO5A, TMED7, TMED7-TICAM2, TMEM147, TMEM171, TMEM174, TMEM25, TMEM250, TMEM39B, TMEM40, TMEM41B, TMEM63C, TMEM70, TMPRSS2, TNFAIP3, TNFRSF19, TNPO1, TOMM40, TP53TG5, TPD52L1, TPD52L2, TPTE,
TPTE2, TREM2, TRIB2, TRIM21, TRMT44, TSFM, TSHZ1, TSPAN10, TSPO2, TUBA1A, TUBGCP2, TXN, TXNDC8, TXNDC9, TYMP, TYMS, UBE2C, UBE2QL1, UBE2W, UBLCP1, UBR2, UBXN2A, UCHL5, UEVLD, UNC93A,
UPF3B, UPK3A, URB2, UROC1, USF3, USP18, USP41P, USP42, USP6NL, UVSSA, VASH1, VAX2, VCPIP1, VEZF1, VPS13C, VWF, WBP4, WDR11, WDR20, WDR93, WFDC11, XXYLT1, YJU2B, ZBTB17, ZBTB39,
ZBTB42, ZBTB8B, ZDHHC11, ZDHHC11B, ZDHHC23, ZEB2, ZFHX2, ZFTA, ZNF136, ZNF180, ZNF266, ZNF277, ZNF335, ZNF436, ZNF438, ZNF467, ZNF488, ZNF496, ZNF512B, ZNF561, ZNF562, ZNF605, ZNF654, ZNF775, ZNF804A,
ZSWIM3, ZSWIM4, ZXDC, ZYG11A

Study: PMC4726337
